Organism: Homo sapiens
Source: DGIdb

Targets (13):
- F2 (coagulation factor II, thrombin): DTC
- MAPT (microtubule associated protein tau): DTC
- POLK (DNA polymerase kappa): DTC
- APEX1 (apurinic/apyrimidinic endodeoxyribonuclease 1): DTC
- ALOX15 (arachidonate 15-lipoxygenase): DTC
- ALDH1A1 (aldehyde dehydrogenase 1 family member A1): DTC
- FEN1 (flap structure-specific endonuclease 1): DTC
- EHMT2 (euchromatic histone lysine methyltransferase 2): DTC
- KDM4E (lysine demethylase 4E): DTC
- POLB (DNA polymerase beta): DTC
- RECQL (RecQ like helicase): DTC
- VDR (vitamin D receptor): DTC
- POLH (DNA polymerase eta): DTC

Compound: CATECHIN
